Gene set: cytoplasmic exosome (RNase complex) (GO:0000177)
Species: Caenorhabditis elegans
Database: WormEnrichr library GO Cellular Component AutoRIF Predicted zscore
Set type: genes predicted for the term from their co-expression with genes already linked to it

Genes (200):
mes-3 mdf-2 dpy-21 C16E9.2 ari-1.3 paqr-2 utx-1 cls-3 tbc-11 patr-1 tsp-12 frm-5.1 rbr-2 F25H2.4 M01E5.3 rnr-2 nhl-3 pkn-1 E02H4.6 prp-18 K05C4.7 abl-1 F10E9.3 Y41D4A.7 nhr-4
B0205.1 F11A6.3 Y57G11C.18 syx-6 lin-65 hda-3 rei-1 mrp-2 ccpp-1 magi-1 unc-26 cyy-1 sec-20 fkh-7 R05G9.3 Y71F9AL.10 W05H9.2 K04C2.3 snap-1 olrn-1 pcn-1 trpp-9 egl-26 Y52E8A.2 mdt-20
bet-2 C49F5.3 madd-3 rtfo-1 crn-3 ZK154.5 sur-6 C41D11.3 mkk-4 F26F12.3 Y70G10A.1 Y32H12A.8 bath-41 vamp-7 gsp-2 JC8.7 ran-1 jmjd-2 bed-1 mstr-1 C55B6.1 npp-2 F16B12.6 ncx-3 mog-5
coh-1 T05A12.4 F47B10.9 wdr-23 ctn-1 ensa-1 efk-1 eri-1 spot-1 F07F6.8 dnj-23 F33D11.10 Y61A9LA.3 spr-4 pbs-7 lin-14 ari-1.2 F46H5.4 rme-6 ykt-6 plx-1 ZK185.1 B0344.1 aha-1 EEED8.3
F52D10.2 sma-9 F39C12.1 DY3.8 ccch-5 mrg-1 smk-1 adm-4 egrh-1 nhr-20 lag-1 gap-1 pup-3 hst-6 mig-38 taf-10 C17E4.10 hrpf-2 D1007.8 let-363 unc-31 atg-13 cfp-1 gid-8 sdc-1
atg-16.1 daf-1 bug-1 R09F10.3 baz-2 php-3 C41D11.9 T01D3.3 tbc-10 gldi-3 F02H6.2 sax-3 rgs-7 M02E1.1 oga-1 toca-1 C44H9.5 ceh-74 rpm-1 pdk-1 peli-1 cwf-19L2 best-13 capg-2 F58D5.5
pen-2 K04C1.2 epg-7 lrk-1 wdfy-3 cec-2 ubc-7 ddx-17 cec-5 M02B1.3 nhr-12 mcm-6 C47E8.4 szy-5 hel-1 npp-18 ppfr-1 prp-17 R107.5 K09E9.3 lin-12 dpy-23 lsy-2 spg-20 nsy-1
C46F11.5 nhr-274 lmn-1 F20H11.1 ogt-1 amx-1 F54C4.4 mob-4 snx-27 grp-1 tyms-1 sop-2 pap-1 attf-4 lin-59 asd-1 mml-1 T22C1.1 ska-1 memo-1 rnh-2 elks-1 mtk-1 cbp-1 ubc-9
